# Nonmedullary Thyroid Carcinoma

Organism: Homo sapiens
Source: Enrichr library GeDiPNet 2023
Set type: genes associated with a disease
Resource: http://gedipnet.bicnirrh.res.in/

Genes (69):
- ATM (ATM serine/threonine kinase)
- MIR377 (microRNA 377)
- MIR431 (microRNA 431)
- MIR433 (microRNA 433)
- MIR654 (microRNA 654)
- MIR494 (microRNA 494)
- MIR1193 (microRNA 1193)
- MIR655 (microRNA 655)
- MIR1197 (microRNA 1197)
- MIR410 (microRNA 410)
- MIR370 (microRNA 370)
- MIR154 (microRNA 154)
- MIR889 (microRNA 889)
- MINPP1 (multiple inositol-polyphosphate phosphatase 1)
- MIR329-1 (microRNA 329-1)
- BEGAIN (brain enriched guanylate kinase associated)
- MIR496 (microRNA 496)
- MIR381 (microRNA 381)
- WARS1 (tryptophanyl-tRNA synthetase 1)
- MIR323A (microRNA 323a)
- MIR376C (microRNA 376c)
- MIR134 (microRNA 134)
- HRAS (HRas proto-oncogene, GTPase)
- MIR337 (microRNA 337)
- DIO3 (iodothyronine deiodinase 3)
- HABP2 (hyaluronan binding protein 2)
- MIR432 (microRNA 432)
- MIR770 (microRNA 770)
- MIR382 (microRNA 382)
- FOXE1 (forkhead box E1)
- MIR127 (microRNA 127)
- ZEB1 (zinc finger E-box binding homeobox 1)
- MIR376A2 (microRNA 376a-2)
- MIR543 (microRNA 543)
- MIR300 (microRNA 300)
- SNAI1 (snail family transcriptional repressor 1)
- MIR376A1 (microRNA 376a-1)
- MIR539 (microRNA 539)
- WDR20 (WD repeat domain 20)
- SNAI2 (snail family transcriptional repressor 2)
- MIR380 (microRNA 380)
- MIR411 (microRNA 411)
- DYNC1H1 (dynein cytoplasmic 1 heavy chain 1)
- MIR487A (microRNA 487a)
- MIR656 (microRNA 656)
- BRAF (B-Raf proto-oncogene, serine/threonine kinase)
- MIR485 (microRNA 485)
- MIR1247 (microRNA 1247)
- MIR493 (microRNA 493)
- MIR136 (microRNA 136)
- ZEB2 (zinc finger E-box binding homeobox 2)
- MIR369 (microRNA 369)
- MIR758 (microRNA 758)
- DIO3OS (DIO3 opposite strand upstream RNA)
- NKX2-1 (NK2 homeobox 1)
- MIR495 (microRNA 495)
- SRGAP1 (SLIT-ROBO Rho GTPase activating protein 1)
- C11orf65 (chromosome 11 open reading frame 65)
- MIR487B (microRNA 487b)
- MIR412 (microRNA 412)
- RET (ret proto-oncogene)
- MIR409 (microRNA 409)
- MIR379 (microRNA 379)
- NRAS (NRAS proto-oncogene, GTPase)
- CCDC6 (coiled-coil domain containing 6)
- MIR323B (microRNA 323b)
- MIR299 (microRNA 299)
- MIR376B (microRNA 376b)
- PPP2R5C (protein phosphatase 2 regulatory subunit B'gamma)
